GO term: potassium ion transmembrane transporter activity
Species: Arabidopsis thaliana
Database: Gene Ontology annotations
Description: Enables the transfer of potassium ions (K+) from one side of a membrane to the other.
Identifier: GO:0015079
Synonyms: potassium transporter activity
Parent terms: is a metal ion transmembrane transporter activity
Child terms with annotated genes: potassium channel activity (24); potassium:sodium symporter activity (2); potassium:chloride symporter activity (1); solute:potassium antiporter activity (19)
Aspect: molecular function
Evidence codes: IBA biological aspect of ancestor; IDA direct assay; IEA electronic annotation; IGI genetic interaction; IMP mutant phenotype; ISS sequence or structural similarity; TAS traceable author statement

Genes annotated directly (13):
- ATCHX13 (Cation/hydrogen exchanger family protein): enables, IDA PMID:18676662; IMP PMID:18676662; IBA
- CAX11 (cation exchanger 11): enables, IDA PMID:21945443
- CAX9 (cation exchanger 9): enables, IMP PMID:18775974
- CHX14 (cation/hydrogen exchanger 14): enables, IBA
- GORK (gated outwardly-rectifying K+ channel): enables, IDA PMID:36266492
- HAK5 (high affinity K+ transporter 5): enables, IMP PMID:20413648; IEA; IBA
- HKT1 (high-affinity K+ transporter 1): enables, IEA
- KEA1 (K+ efflux antiporter 1): enables, IDA (occurs in chloroplast inner membrane) PMID:33111995
- KEA2 (K+ efflux antiporter 2): enables, IDA (occurs in chloroplast inner membrane) PMID:33111995
- KT1: enables, IGI with SGD:S000001758, SGD:S000003665 PMID:9477572; IEA; IBA; ISS PMID:9350997
- KT2 (potassium transporter 2): enables, TAS PMID:11500563; IEA; IBA
- KUP9 (K+ uptake permease 9): enables, IMP PMID:20057125; IEA; IBA
- TRH1 (Potassium transporter family protein): enables, IGI with SGD:S000003665 PMID:11158535; IEA; IBA

Genes annotated directly: enables, IEA; IBA (8):
KUP11, AT1G60160, KUP10, KUP3, AT5G14880, KUP7, KUP6, KUP5

Further genes annotated to more specific terms (40):
AT4G31040 CCC1 cemA CNGC1 CNGC14 CNGC15 CNGC17 CNGC6 CNGC7 CNGC9 DND1 GLR1.1 KAT1 KAT2 KAT3 KCO1 KCO2 KCO3 KCO5 KCO6 KEA3 KEA4 KEA5 KEA6 KT2/3
KT5 NHX1 NHX2 NHX3 NHX4 NHX5 NHX6 NHX8 NRT1.5 SKOR SOS1 SPIK TPK4 ZIF1 ZIFL1
